Gene set: Abnormal Lymph Node Morphology (MP:0002339)
Species: Mus musculus
Database: Enrichr library KOMP2 Mouse Phenotypes 2022
Set type: genes associated with a phenotype
Resource: https://www.mousephenotype.org/

Genes (161):
Abhd17c Acoxl Adamts9 Afdn Akap13 Aloxe3 Angpt2 Ano2 Ap5m1 Arfip1 Arhgef26 Armcx1 Atp1a1 Awat2 Baat Bloc1s6 Brap Btbd2 Btc C1qtnf1 Cadps2 Cand1 Carmil3 Cdca7l Cep85l
Chst2 Chsy1 Chuk Clcnkb Cndp2 Cntn5 Crlf2 Csmd3 Cxcl1 Dipk2b Disp3 Dnah2 Dsp Duox2 Ebf1 Eif2d Epha2 Eppin Erlec1 Eya2 Fam221a Fbxo25 Fgf20 Fkbp11 Fsd2
Fubp1 Gapvd1 Gnptab Gp2 Gpbar1 Gpc1 Gpr155 Gsg1l Guca2a Iglon5 Inmt Ipo7 Irf4 Jak3 Jun Kat8 Kcnmb4 Krt27 Krt28 Krt5 Lamp3 Lrrc30 Lrrtm2 Lsm8 Luc7l
Mboat2 Mcl1 Mllt10 Mmp2 Morc4 Mreg Ms4a12 Mtap Naa10 Naa38 Ncf1 Nmnat2 Nnat Nod2 Nol3 Nos3 Nox4 Npas2 Nucb1 Nup155 Padi4 Pak5 Paxx Pdcd6ip Pdk2
Pdlim7 Pgbd1 Pglyrp4 Phactr1 Plcb1 Polrmt Ppp2r2d Ppp2r5a Ppp2r5c Proser2 Ptgis Pvrig Rab11fip2 Rac1 Rbm22 Reln Rgl1 Rhag Rlim Rnase11 Rnase12 Rnf208 Rnf223 Rnpepl1 Rpl12
Serpinb10 Sfmbt2 Shld1 Sidt1 Slc17a8 Slc29a3 Slc37a2 Slc6a6 Slc9b1 Slitrk5 Smim23 Sox14 Sox21 Spata31f3 Spred1 Stag1 Stim1 Sugp1 Sun5 Tbx3 Tle4 Tmem184b Tmem237 Tmem86a Tomm6
Trak2 Trap1 Trim58 Tyro3 Ubtf Ulk3 Wdfy3 Yy2 Zfand6 Zkscan7 Znhit6
